Gene set: Li Fraumeni syndrome
Species: Homo sapiens
Database: Enrichr library Rare Diseases GeneRIF ARCHS4 Predictions
Set type: genes associated with a disease
Resource: https://www.ncbi.nlm.nih.gov/gene/about-generif

Genes (200):
ACTN4, ADRM1, AHCY, AKT1S1, ALYREF, ANAPC1, APH1A, ARHGAP11A, ARHGDIA, ATAD2, ATAD3A, BLTP2, BUB1B, CAD, CALR, CARM1, CCAR2, CCDC71, CCNA2, CCNF, CCT3, CCT5, CCT7, CDC20, CDC6,
CDCA5, CDT1, CEP55, CHAF1A, CHERP, CHTF18, CLUH, CNOT1, CSE1L, CTU2, DAZAP1, DDX21, DDX54, DHX37, DOT1L, DUS1L, E2F1, EIF3A, EIF3B, EIF4G1, EIF5A, ENTR1, ESPL1, ETF1, FAM120A,
FANCI, FEN1, FLII, FOXM1, G3BP1, GANAB, GATAD2A, GCN1, H2AX, HASPIN, HCFC1, HDAC1, HDGF, HEATR1, HNRNPAB, HNRNPF, HNRNPL, HNRNPU, HNRNPUL1, HSPA9, HSPD1, ICMT, ILF3, INCENP, IPO4,
IPO7, IQGAP3, IRAK1, KHSRP, KIF11, KIF20A, KIF22, KIF23, KIF2C, KIF4A, KIFC1, KPNB1, LMNB1, LMNB2, LONP1, LRRC59, MCM2, MCM3, MCM4, MCM5, MCM7, MKI67, MOGS, MTA2, MYBBP1A,
MYBL2, NAA50, NACC1, NCAPD2, NCAPD3, NCAPG, NCAPG2, NCAPH, NCLN, NELFB, NEMP1, NOC2L, NOLC1, NOP14, NOP2, NOP9, NSUN2, NUP153, NUP188, NUP205, PA2G4, PABPC4, PCNA, PES1, PGAM5,
PHRF1, PI4K2B, PKMYT1, PLCB3, PLK1, POLD1, POLE, PPIF, PPM1G, PPP1R14B, PPP6R1, PRC1, PRKDC, PRPF19, PRPF8, PSMD3, PTBP1, RAB35, RACGAP1, RAD23B, RANGAP1, RAVER1, RCC1, RCC2, RFWD3,
RNF40, RRM2, SEC61A1, SENP3, SERBP1, SETD1A, SF3B3, SHCBP1, SHMT2, SLC1A5, SLC25A10, SLC4A2, SLC7A1, SMARCD2, SMC4, SMG5, SMPD4, SPAG5, SPINDOC, SRRT, SSRP1, STIP1, SUPT6H, SZRD1, TACC3,
TCF19, TFDP1, THOP1, TICRR, TK1, TKT, TMPO, TOPBP1, TPX2, TRAF7, TRIM25, TRIM28, TTLL12, U2AF2, UBE2S, UPF1, VARS1, VCP, WDR1, WDR5, XPO1, XPOT, YBX1, ZDHHC5, ZNF598
